GO term: IMP cyclohydrolase activity
Species: Mus musculus
Database: Gene Ontology annotations
Description: Catalysis of the reaction: IMP + H2O = 5-formamido-1-(5-phosphoribosyl)imidazole-4-carboxamide.
Identifier: GO:0003937
Parent terms: is a cyclohydrolase activity
Aspect: molecular function
Evidence codes: IBA biological aspect of ancestor; IEA electronic annotation; IMP mutant phenotype; ISO sequence orthology; ISS sequence or structural similarity

Genes annotated directly (1):
- Atic (5-aminoimidazole-4-carboxamide ribonucleotide formyltransferase/IMP cyclohydrolase): enables, IMP PMID:6480832; IEA; ISS; IBA; 5 more
